Organism: Homo sapiens
Source: Enrichr library DepMap CRISPR GeneDependency CellLines 2023
Set type: genes whose CRISPR knockout reduces the fitness of a cancer cell line
Resource: https://depmap.org/

Genes (314):
STXBP3 LSM12 CCDC142 KRAS AMY2A ERBB2 IGF1R MRPS18B CRYGD FAM186A NDUFC1 MYBL2 CASKIN1 ZNF208 GMNN H2AC25 RAB6A TADA2A ZNF384 ANKH MRPL16 PRAMEF18 IRS2 CYP2A13 ARPC2
MARCHF5 UBR5 EIF3K RTN3 VPS4A MRPL14 ADSS2 CCND2 CASC3 CCDC159 CCNP RING1 VKORC1L1 TM2D2 RNF115 CTAGE9 LGALS9B SLC25A28 PIK3CB NIPBL GART LCN6 ARL4D HUS1 ATP5MG
STX4 PLEKHM2 IFNL3 MRPL9 MT2A UNG MRPL23 MOK EIF4E2 FLII ATP5MC2 TAF13 MINDY2 KRTAP5-3 OR2C3 GIGYF2 TUBB4B OGA PIGH STK40 ZNF236 PROCA1 MED24 STRC ZNF768
SPMAP1 CLK2 CTNNB1 XAGE3 RAB5C LARP6 DNAJB11 RARS2 LGALS7B RHBDF1 MIMS1 HDGFL2 PRRT2 GZMA UBA5 TAF6L KCNJ14 KRTCAP2 UMPS NDUFB11 TTC7A PRADC1 ACACA LRRC32 COMMD8
ZNF217 AURKAIP1 VOPP1 FAM50A PTDSS1 IMPDH2 SPTSSA LLPH OR10H1 RELA CEP43 FDFT1 KLRC2 OR8A1 HMGN1 COX10 EHMT2 CACNB3 NDUFA6 C8orf33 NDUFS1 MYBPHL SOCS6 SLC25A1 NISCH
NDUFA2 ADRM1 FOXN4 MTRF1L MED19 NDUFAF4 PTGES3 JUP BTAF1 SSBP3 EVA1C H1-4 ATP5MC1 ANKRD27 NDUFS3 ADAMTSL5 NDUFA1 CTRB2 NDUFA3 CHCHD3 LDLR KBTBD2 LAGE3 ACAD9 SPINT2
PCGF6 MRPS30 USE1 API5 PDCD5 RRP36 FASN NDUFB4 CHP1 USP17L10 UBE2Z PSPC1 PGBD2 NDUFB8 ZBTB7B SCAF1 POM121 MAPK15 MCMBP BRAF VTI1B NFE2L3 DET1 ENTPD8 CS
INA EXOC8 NPM3 UPF3A RHPN1 MRPL24 EGFR RNF212B COP1 CXCL2 CCDC22 DENND4B LCN10 THAP3 NUTM2A KRTAP17-1 TCF7L2 COX6B1 UBR2 H1-8 NTAN1 GOLGA8R TYRO3 ZNF491 MYB
TLCD3B HNRNPR CCND3 KRT33A TCERG1 KLF16 MBTPS2 PGPEP1 TGFBRAP1 CYC1 TRIM45 RNF168 WDR48 OR2T2 SUZ12 ST3GAL1 SLC25A5 NDUFV2 THOC6 SIGLEC11 WDR45 PDCD6 TRIM9 TRMT10C TM2D3
SPAG4 COX6C PLD4 MRPS26 IER3IP1 HSD3B1 TRIM61 NCOA4 SATB2 COX5B KRTAP10-9 LSM14A MRPL20 ACD FAF2 SH3BP5L RABIF ATP5ME CDCA3 COA5 UQCC2 FNDC5 TRIB1 HK3 CDX2
SETD2 LRRC37A2 DPM2 GNAQ BMPR1A H1-2 EP300 PI4KB CATSPER1 RHOT1 EPC1 KLF5 INS IMMT NBPF3 LRRC57 HSF1 NDUFA8 NPEPPS MPV17L SOWAHC NDUFV1 NPC1L1 CXCL1 KRTAP5-1
MRPS6 TWF1 SP1 TRNAU1AP MRPL18 MRPL58 SLC2A1 MLX MYD88 PPARG NDUFA13 CHTF18 EFNA3 FBXO7 TMX1 CAD HEXIM1 YJEFN3 ATP5PF DNAJC30 GOLGA6L6 GALNT10 OTUD5 MRPL50 SCG5
FURIN NDUFB6 C16orf95 TOX4 DLD NUDT16L1 GTSE1 GOLGA6B HAP1 BIRC6 GOLGA6D SOS1 GPC2 FBXL14

Set: C75
